# intracellular transport (GO:0046907)

Organism: Mus musculus
Source: miEAA, GO Annotations indirect mature

microRNAs (51):
mmu-let-7b-5p, mmu-miR-1195, mmu-miR-124-3p, mmu-miR-1264-3p, mmu-miR-126a-5p, mmu-miR-129-5p, mmu-miR-132-3p, mmu-miR-134-5p, mmu-miR-136-5p, mmu-miR-146a-5p, mmu-miR-15a-5p, mmu-miR-17-5p, mmu-miR-181a-5p, mmu-miR-1843a-5p, mmu-miR-185-5p, mmu-miR-1931, mmu-miR-1943-5p, mmu-miR-1956, mmu-miR-19b-3p, mmu-miR-216a-5p, mmu-miR-223-3p, mmu-miR-26a-5p, mmu-miR-297a-5p, mmu-miR-297b-3p, mmu-miR-301b-3p,
mmu-miR-3062-5p, mmu-miR-3065-5p, mmu-miR-3089-5p, mmu-miR-3097-3p, mmu-miR-3100-5p, mmu-miR-340-5p, mmu-miR-3473a, mmu-miR-369-3p, mmu-miR-374b-5p, mmu-miR-425-5p, mmu-miR-450b-3p, mmu-miR-450b-5p, mmu-miR-466a-3p, mmu-miR-466d-3p, mmu-miR-466e-3p, mmu-miR-466l-3p, mmu-miR-466m-3p, mmu-miR-466o-3p, mmu-miR-466q, mmu-miR-467g, mmu-miR-5135, mmu-miR-717, mmu-miR-741-3p, mmu-miR-7b-5p, mmu-miR-882,
mmu-miR-9-5p
